Organism: Saccharomyces cerevisiae S288C
Source: Gene Ontology annotations
Aspect: molecular function
Evidence codes: IDA direct assay

Genes annotated directly (1):
- ARH1: enables, IDA PMID:9727014

GO term: ferredoxin-NADP+ reductase activity
Catalysis of the reaction: 2 reduced [2Fe-2S]-[ferredoxin] + NADP+ + H+ = 2 oxidized [2Fe-2S]-[ferredoxin] + NADPH.
Identifier: GO:0004324
Synonyms: ferredoxin-NADP reductase activity
Parent terms: is a ferredoxin-[NAD(P)H] reductase activity
